Disease: Charcot-Marie-Tooth disease axonal type 2CC
Species: Homo sapiens
Database: Rat Genome Database disease ontology annotations
Description: A Charcot-Marie-Tooth disease type 2 that has material basis in heterozygous mutation in the NEFH gene on chromosome 22q12.
Identifier: DOID:0110180
Synonyms: Charcot-Marie-Tooth neuropathy, type 2CC; CMT2CC
Parent terms: is a Charcot-Marie-Tooth disease type 2; is a autosomal dominant disease
Evidence codes: IAGP association of genotype and phenotype

Genes annotated directly (1):
- NEFH (neurofilament heavy chain): IAGP from ClinVar; IAGP from OMIM; IAGP from ClinVar PMID:17576681; 2 more
